Term: ICD10:K44
Species: Homo sapiens
Database: DISEASES (Jensen lab), knowledge channel; confidence from 1 to 5

Genes annotated directly (2):
- GATA4 (GATA binding protein 4): confidence 5, MedlinePlus
- ZFPM2 (zinc finger protein, FOG family member 2): confidence 5, MedlinePlus
